# developmental and epileptic encephalopathy 70

Organism: Danio rerio
Source: Alliance of Genome Resources disease annotations
Evidence codes: IEA electronic annotation

A developmental and epileptic encephalopathy characterized by onset in the first months of life of of epileptic spasms or seizures, hypsarrhythmia on EEG, severely delayed psychomotor development with impaired or absent walking and language skills, and moderate to severe intellectual impairment that has material basis in heterozygous mutation in the PHACTR1 gene on chromosome 6p24.1.

Associated genes (1):
- phactr1 (phosphatase and actin regulator 1): implicated via orthology, IEA based on PHACTR1 (Hsa)

Identifier: DOID:0112206
Synonyms: DEE70; early infantile epileptic encephalopathy 70; EIEE70; PHACTR1-related condition
Parent terms: is a early infantile epileptic encephalopathy; is a autosomal dominant disease; is a developmental and epileptic encephalopathy
